Organism: Homo sapiens
Source: Harmonizome dataset TargetScan Predicted Nonconserved microRNA Targets
Set type: microRNA
Association: target gene-microRNA associations predicted using nonconserved miRNA seed sequences
Measurement: association by computational motif search

Genes (724):
SGMS2, YES1, EPGN, TAF5L, GABPB1, RNF216, GLCCI1, MATN4, EPCAM, ZBTB2, N4BP2L2, NSA2, CDC26, GALNT11, EPS8, SAMD3, MKNK1, USP38, IL36G, ZSWIM1, DYNLT3, HNF4G, CDC14A, DCP1B, MCF2L,
PLPPR5, PRH2, NDUFC2, SGMS1, DKK2, C3orf62, PYROXD1, PCCA, CEP19, CCDC34, AGPAT1, GPR22, LCORL, SP3, SCRN1, CCER1, ZNF317, SCFD2, LIN9, SAPCD1, SH2D3A, KRT10-AS1, ELFN2, SUN1, ACTR3,
GSAP, FKBP1A, CCL15, LAMB1, ELMO1, USO1, PCLO, PIGN, RFX8, FABP6, PRL, NFKBIZ, PWWP3B, HUS1, SPAG16, WDR44, RGS7BP, KCNC1, COL25A1, KIAA1586, AARSD1, ZC3H11A, CSNK1E, ITGB1, OSBPL6,
LRRC58, CMKLR2, PGAP4, TRIM61, ATP12A, RGPD5, SLC25A31, COL11A1, ARHGEF38, CDS1, RPE, FAM241A, CTNND2, RPGR, ALDOB, DARS2, SEC61A2, PRELID3B, CCDC39, LHX9, RPEL1, NACC2, CDKN2AIP, POLR1F, SYT11,
PCDH15, RNF180, TRIM21, MAGEA5P, PYGB, CD36, AXIN1, SEC24D, TOMM70, KDM1B, YIPF4, TMEM68, AGTPBP1, PMP2, SPATA31E1, WASF3, TBCK, CCN2, RPN2, PAIP2B, DNAJB2, CLHC1, HEBP1, ALG6, RGPD6,
TBX21, SHCBP1, LHCGR, PLA2G12A, GREB1, TFEC, PIGY, RB1CC1, GAST, MRPS17, GAB1, YWHAB, DNAH11, MTHFSD, RGPD8, LOC100533997, RHAG, CACNG2, MATN2, KLK2, DIPK1B, MGAT2, RDH10, ZFP64, MYO18A,
TOX, PCP2, PRR27, SLC9B1, B3GNT2, ELK3, HSD17B11, HDAC9, TIPIN, TM7SF3, ETFB, TPM2, CTAG1A, TRMT2B, B3GALT2, STAT1, LCP2, CTAG1B, TMEM232, FSD1L, HOXA3, UBA5, MBD2, WRAP73, VTCN1,
RBM26, RAPGEF5, KCTD9, MPC1, UBR5, TUBGCP5, SLC17A5, VGLL1, CNIH1, PCNX1, NDUFAF4, FAM114A1, STPG1, SPDL1, GPRASP2, ZC3H11D, GLCE, C9orf57, CRISP3, CCDC62, TMED2, ATAD1, FUNDC1, MTPAP, ZNF626,
DNAJC19, RPS29, EPHX4, PTGR2, ARMCX5-GPRASP2, CEP63, PPFIA2, C7orf25, ST8SIA4, MASTL, ABHD3, PRUNE1, DUS4L, MAEL, KCTD1, ZNF160, NFAT5, CDC50B, BORA, PLXNA4, RGS2, VWA8, HGF, TTC39A, PDLIM4,
SLC7A8, GCFC2, SERINC5, KBTBD6, CCNJL, MRPL16, PABPC4, ATP10D, SYK, TIPARP, LYRM2, ARAP2, PARP2, ENAM, NAIP, DSG3, RMP64, MTARC1, LPCAT2, HS6ST2, RAB2A, ASAP2, ZNF354A, TMOD1, MRC1,
BRIP1, SHPRH, MINDY3, USP53, ATF1, CFAP206, FBXO22, OTOGL, PAK1IP1, CDK15, FAM13B, ANGPTL7, SYNPR, THOC1, ZFYVE16, SCAMP1, RGS21, CUL1, CP, ZNF239, C11orf87, CENPQ, DHX32, ZNF761, RAB23,
CAND1, NKTR, ACTR8, LILRB5, KTN1, NOXRED1, LTB4R, VIM, PRDX6, CFL2, SEPTIN1, MSMO1, ZNF12, CD1B, TIAM2, FN1, DNAJB14, ANAPC7, C16orf46, APLNR, RB1, CRISPLD1, MRPL42, JAML, PACRG,
RAPGEF6, FGF1, CXCR6, CCNC, IL1RAP, CATSPERE, TANK, NAP1L5, BRWD1, CACNA2D3, UGT3A1, SLC4A10, PDGFC, DNAAF10, MAP1LC3B, SNX20, GOLT1B, PSG1, NMUR2, PTP4A2, PAX9, LINC02872, STXBP3, KBTBD7, NKRF,
ISM1, TFB2M, NBAS, ZSCAN26, LCOR, HBS1L, SERF1A, SERF1B, LTA4H, AEBP2, SLC39A14, MIMS2, ILDR2, HLTF, S100A3, IMMT, NAB1, BNIP3, RACK1, MOSPD2, ZNF263, SLC7A2, SLC25A21, PDX1, PPP1R3F,
NPY2R, MAP6D1, THOC2, ZNF624, OTUD4, TATDN3, ALG10B, G3BP1, PLA2G6, OGFOD1, NLN, KL, CHRNA6, RCSD1, ADAMTS6, CCND1, NEK4, RP1L1, ADAM11, TNKS2, KCTD11, TSPAN3, FRZB, RHEX, TPM3,
DYDC2, CLCA2, CD164, LAMP2, CD302, FSCB, TRIM36, LATS2, LY75-CD302, RNF125, G2E3, ZNF74, WDR36, KCNS2, ZNF268, TMEM223, IDH3A, PSAPL1, FBXO8, AJAP1, CDK2AP1, ACKR3, GSS, NTRK2, MPDU1,
MXI1, PRDM6, NGLY1, LOX, MAGEL2, IFT57, MPZL2, HPGDS, PRAMEF5, RELL1, ELP3, MFHAS1, NEGR1, CNOT4, KCNJ1, CALHM2, ABCE1, PRAMEF15, GSDMA, PRAMEF11, MRPS18C, SUGT1, PAXBP1, SEL1L, UTP15,
RBM43, CEP83, RNASEH1, DLX5, CLDN6, KLHL13, HCN1, PSME4, TRIM2, EDC3, LSM14A, PIGK, TMEM131, PCDHB4, BCOR, PIRT, TNFRSF6B, TTK, ZNF80, ZNF780B, C8A, HERC4, CLCA4, TSHR, TMEM150C,
PRAMEF4, ANKRD10, H2AZ1, ZMYND12, CEP44, NUDT12, MS4A12, SNRNP27, PPDPFL, PGGT1B, WNK4, COCH, CLIC6, TRPC5OS, LYZL6, ACE, ZNF706, CAMSAP2, ATP6V1C1, ITGA2, GALC, PRAMEF9, STK38, ERO1A, CD44,
CAV2, SLCO4A1, TAF9, ZNF320, EPOP, EXOC2, FERMT2, C8orf76, SYCP1, HINT2, ZCCHC2, PCDHA5, THUMPD1, PCDHA2, PCDHA10, PCDHA11, PCDHA3, PCDHA13, PCDHA1, PCDHA6, PCDHA7, PCDHA12, PCDHA4, PCDHA8, PCDHA9,
BLTP3B, WIPF1, CSNK1A1L, SYCE1, PCDHAC1, PCDHAC2, UCHL3, ADAM29, ADGRA3, TAF9B, SHROOM1, OSTC, NT5C1B-RDH14, GLRX, KCNH7, CSTF3, KRTAP13-1, RDH14, NIF3L1, SCN5A, ART3, CD226, NR2C2, SLK, IFT54,
LUZP4, PARP1, SRSF3, JADE3, SBSPON, LARP4B, PTPN2, UBTD2, NAA50, THSD7B, CCR7, NFYC, MAP1LC3B2, SLF2, LHX3, MPHOSPH8, GINS1, CFAP299, PANX3, LOC100130451, DMP1, XRCC5, DGKG, KIFAP3, AIMP1,
GPM6A, SCIMP, TRUB1, SLC16A12, RBM14, SIRT5, BMF, STK3, PLSCR1, SLC25A3, KDELR3, ZNF561-AS1, KIF25, CABLES1, LMBR1, ANP32E, ST6GAL2, PARP8, AKIRIN1, CFAP161, MON2, NDUFB5, ZBTB1, PRKACB, GPR65,
KLF5, PTGR3, ZBTB46, ANKRD23, SMARCA4, EMCN, TXNDC17, SHTN1, CYP4V2, ZBTB41, SOCS4, SPDYA, CHN2, BEST1, RFX7, TRIM10, TC2N, ATE1, DDX31, CDK1, ZNF397, ZFP36L1, OSBPL8, KPNA1, SPMIP9,
SST, KCNC2, PRR23C, DNAJB9, ZNF845, CTDSPL2, BTG1, DNAJA2, RRM2, MYCT1, AHR, ARL13A, SUCLG1, ITGA6, MANEA, PLCL2, RYR3, RPE65, BCAN, MRPL43, CYBB, GATAD1, EGLN1, UBE3C, MTO1,
TRABD, ZSCAN31, ATP1B3, FKBP14, ACSM2B, HIKESHI, UTY, TCTN1, MAP3K15, C2orf80, FLI1, ADGRF4, NCBP2, PTBP3, KAT6B, ITPKB, USP1, HDAC8, SMC5, KATNAL1, TSC22D1, RPL32, AMD1, TOX3, ORC3,
SNX9, ABHD5, DENND4C, USP6NL, TRIM5, ZEB2, ZNF776, PXYLP1, TBL1XR1, SMCO3, FPGT, RPRML, CLEC3A, XAGE3, FGR, DR1, SEPTIN14, ERBB3, ARRDC4, UGP2, PRMT9, DCAF4L2, FGB, EGFR, UBE3A,
LOC200726, LAMA2, ENKUR, WBP4, GNAI2, ZBTB5, RNF212, MTERF4, TRNT1, ANKRD55, PSIP1, DMRTA1, GOLGA8A, CCDC107, DCTN4, ZNF174, COBLL1, SAE1, MLLT3, OTX1, ZNF200, PLA2G7, SDAD1, SLC9A2, UBE4A,
ANKDD1A, AK9, MAGEE2, SGPP1, NDST3, FHIP1A, KCNT2, RBFOX1, CEP70, DIRC1, FMR1, TCTN3, FUCA2, CCDC15, ATP11AUN, LRP1B, HTR5A, CYTIP, CCND3, PARP14, MTTP, SLC25A20, RPL31, TECRL

Set: hsa-miR-4328
Link: http://www.targetscan.org/cgi-bin/targetscan/vert_70/targetscan.cgi?mirg=hsa-miR-4328
